urease activity
Schizosaccharomyces pombe, Gene Ontology annotations

Catalysis of the reaction: urea + 2 H2O + H+ = hydrogencarbonate + 2 NH4+.

Identifier: GO:0009039
Parent terms: is a hydrolase activity, acting on carbon-nitrogen (but not peptide) bonds, in linear amides
Aspect: molecular function
Evidence codes: EXP inferred from experiment; IBA biological aspect of ancestor; IDA direct assay; IEA electronic annotation

Genes annotated directly (1):
- ure2 (nickel-dependent urease Ure2): enables, EXP PMID:24177583; IDA PMID:8742356; IEA; IBA
